Organism: Homo sapiens
Source: miEAA, miRBase Seed family mature

microRNAs (2):
- hsa-miR-133a-3p
- hsa-miR-133b

microRNA set: UUGGUCC
